# MP_ENLARGED_TECTORIAL_MEMBRANE

Organism: Mus musculus
Source: MSigDB 2026.2.Mm, Mammalian Phenotype Ontology

increased size of the overlaying membrane of cochlear duct, an extracellular matrix of the inner ear that contacts the stereocilia bundles of specialized sensory hair cells

Members (8):
Mcoln3, Pax8, Col11a2, Col9a1, Hpn, Slc26a4, Thrb, Tectb

Exact source: MP:0004591
